Organism: Mus musculus
Source: Mouse Genome Informatics, Mammalian Phenotype annotations of single-gene genotypes

Genes whose perturbation gives this phenotype (1):
- Sh3pxd2b (SH3 and PX domains 2B): Sh3pxd2b<nee>/Sh3pxd2b<nee> PMID:21282566

Phenotype: hypopyon
an accumulation of pus or white blood cells in the anterior chamber of the eye, appearing as a whitish or gray fluid between the cornea and the iris
Identifier: MP:0030932
Parent terms: is a eye inflammation; is a abnormal eye anterior chamber morphology
